Disease: INTELLECTUAL DEVELOPMENTAL DISORDER WITH POOR GROWTH AND WITH OR WITHOUT SEIZURES OR ATAXIA
Species: Homo sapiens
Database: Rat Genome Database disease ontology annotations
Description: An autosomal recessive neurologic disorder characterized by global developmental delay apparent from infancy, hypotonia, and poor overall growth. The phenotype is highly variable.
Identifier: DOID:9006881
Synonyms: ABCA2-related condition; IDPOGSA
Parent terms: is a hereditary ataxia; is a intellectual disability; is a epilepsy; is a Growth Disorders
Evidence codes: IAGP association of genotype and phenotype

Genes annotated directly (1):
- ABCA2 (ATP binding cassette subfamily A member 2): IAGP from ClinVar; IAGP from OMIM; IAGP from ClinVar PMID:25741868
